Organism: Rattus norvegicus
Source: Gene Ontology annotations
Aspect: biological process
Evidence codes: IEP expression pattern

Genes annotated directly (1):
- Ptn (pleiotrophin): involved in, IEP PMID:16914133

Further genes annotated to more specific terms (1):
Nrg1

GO term: response to ciliary neurotrophic factor
Any process that results in a change in state or activity of a cell or an organism (in terms of movement, secretion, enzyme production, gene expression, etc.) as a result of a ciliary neurotrophic factor stimulus.
Identifier: GO:1904391
Parent terms: is a response to chemical
Child terms with annotated genes: cellular response to ciliary neurotrophic factor (1)
